Organism: Homo sapiens
Source: DSigDB
Evidence: ChEMBL activity

Targets (2):
- HSD17B10 (hydroxysteroid 17-beta dehydrogenase 10): Potency 15848.9 nM
- CYP2D6 (cytochrome P450 family 2 subfamily D member 6 (gene/pseudogene)): Potency 25.1 nM

Compound: lysergol
